Ubiquitin C-terminal hydrolase UCH37 (UCHL5)
Therapeutic Target Database, patented-recorded target

Gene: UCHL5
Synonyms: Ubiquitin thioesterase L5; Ubiquitin carboxyl-terminal hydrolase isozyme L5; UCH37; UCH-L5; CGI-70; AD-019
Class: Peptidase
EC number: EC 3.4.19.12
Function: Deubiquitinating enzyme associated with the 19S regulatory subunit of the 26S proteasome. Putative regulatory component of the INO80 complex; however is inactive in the INO80 complex and is activated by a transient interaction of the INO80 complex with the proteasome via ADRM1. Protease that specifically cleaves 'Lys-48'-linked polyubiquitin chains.

Drugs by highest clinical status
Patented: PMID26077642-Compound-Figure3A (inhibitor)
